microRNA set: Col5a2
Species: Rattus norvegicus
Database: miEAA, miRTarBase mature

microRNAs (1):
rno-miR-29b-3p
